Myeloid derived suppressor cell (MDSC), Serum, Ovarian Cancer
Homo sapiens, CellMarker 2.0

Cell Ontology: CL:0000889
Papers: A Call for Epidemiological Research on Myeloid-Derived Suppressor Cells in Ovarian Cancer: A Review of the Existing Immunological Evidence and Suggestions for Moving Forward. Frontiers in immunology 2019 (PMID 31354741)
Tissue: Serum
Condition: Ovarian Cancer

Marker genes (1):
- CD14 (CD14 molecule): review (PMID 31354741)
